Organism: Rattus norvegicus
Source: miRDB v6.0
Method: targets predicted by MirTarget, scored from 50 to 100; a score above 80 is most likely real

Predicted targets, score 80 to 90 (74):
- Agtrap (angiotensin II receptor-associated protein)
- Ajap1 (adherens junctions associated protein 1)
- Aldh5a1 (aldehyde dehydrogenase 5 family, member A1)
- Alg12 (ALG12, alpha-1,6-mannosyltransferase)
- Ankrd23 (ankyrin repeat domain 23)
- Ap1g1 (adaptor related protein complex 1 subunit gamma 1)
- Ap3s2 (adaptor related protein complex 3 subunit sigma 2)
- Arid4b (AT-rich interaction domain 4B)
- Arl13b (ARF like GTPase 13B)
- Asf1a (anti-silencing function 1A histone chaperone)
- Atp9b (ATPase phospholipid transporting 9B)
- Celf4 (CUGBP, Elav-like family member 4)
- Cers3 (ceramide synthase 3)
- Cfap52 (cilia and flagella associated protein 52)
- Cnga2 (cyclic nucleotide gated channel subunit alpha 2)
- Creb3l1 (cAMP responsive element binding protein 3-like 1)
- Csmd1 (CUB and Sushi multiple domains 1)
- Cyb5r3 (cytochrome b5 reductase 3)
- Dync1li1 (dynein cytoplasmic 1 light intermediate chain 1)
- Egfl6 (EGF-like-domain, multiple 6)
- Fbxl17 (F-box and leucine-rich repeat protein 17)
- Fezf1 (Fez family zinc finger 1)
- Flrt2 (fibronectin leucine rich transmembrane protein 2)
- Foxc2 (forkhead box C2)
- Gna12 (G protein subunit alpha 12)
- Hspb7 (heat shock protein family B (small) member 7)
- Igf2bp2 (insulin-like growth factor 2 mRNA binding protein 2)
- Il2 (interleukin 2)
- Jmjd8 (jumonji domain containing 8)
- Lrrc39 (leucine rich repeat containing 39)
- Marf1 (meiosis regulator and mRNA stability factor 1)
- Mixl1 (Mix paired-like homeobox 1)
- Naa30 (N(alpha)-acetyltransferase 30, NatC catalytic subunit)
- Narf (nuclear prelamin A recognition factor)
- Nfat5 (nuclear factor of activated T-cells 5)
- Nkain3 (Sodium/potassium transporting ATPase interacting 3)
- Nlgn1 (neuroligin 1)
- Nlgn3 (neuroligin 3)
- Olig2 (oligodendrocyte transcription factor 2)
- Orc5 (origin recognition complex, subunit 5)
- Paics (phosphoribosylaminoimidazole carboxylase and phosphoribosylaminoimidazolesuccinocarboxamide synthase)
- Pank2 (pantothenate kinase 2)
- Parpbp (PARP1 binding protein)
- Pecam1 (platelet and endothelial cell adhesion molecule 1)
- Plxna2 (plexin A2)
- Pou2af1 (POU class 2 homeobox associating factor 1)
- Proz (protein Z, vitamin K-dependent plasma glycoprotein)
- Pxk (PX domain containing serine/threonine kinase like)
- Ret (ret proto-oncogene)
- Rock2 (Rho-associated coiled-coil containing protein kinase 2)
- Sin3a (SIN3 transcription regulator family member A)
- Slc16a7 (solute carrier family 16 member 7)
- Slc31a2 (solute carrier family 31 member 2)
- Slx9 (SLX9 ribosome biogenesis factor)
- Sohlh2 (spermatogenesis and oogenesis specific basic helix-loop-helix 2)
- Spcs2 (signal peptidase complex subunit 2)
- Sptlc2 (serine palmitoyltransferase, long chain base subunit 2)
- Srf (serum response factor)
- Stard8 (StAR-related lipid transfer domain containing 8)
- Steap4 (STEAP4 metalloreductase)
- Stk35 (serine/threonine kinase 35)
- Stmn2 (stathmin 2)
- Tex26 (testis expressed 26)
- Thbs2 (thrombospondin 2)
- Tmem126a (transmembrane protein 126A)
- Tmem132b (transmembrane protein 132B)
- Tmem38b (transmembrane protein 38B)
- Tp53i11 (tumor protein p53 inducible protein 11)
- Tram1l1 (translocation associated membrane protein 1-like 1)
- Uck2 (uridine-cytidine kinase 2)
- Usp25 (ubiquitin specific peptidase 25)
- Vcf1 (VCP nuclear cofactor family member 1)
- Zbtb20 (zinc finger and BTB domain containing 20)
- Zfp282 (zinc finger protein 282)

Predicted targets, score 90 to 100 (318):
9330159F19Rikl, Abcb1a, Abcc9, Abcd2, Abce1, Abhd15, Acer2, Acot3, Acr, Acsl4, Acss1, Adgrf5, Akap13, Ankrd34a, Ano1, Ap1ar, Apba1, Arhgdib, Arhgef18, Arih1, Asah2, Atp11a, Atp2b3, Atrn, B4galt6,
Baalc, Barhl2, Bcl2, Bcl2l11, Bgn, Bicdl1, Bltp3b, Bmp4, Bnc2, Bpifb9a, C13h1orf105, C13h1orf21, C1h11orf86, C1h9orf85, C3h9orf78, Calcoco1, Camk1d, Camta1, Cat, Ccnd1, Cd27, Cd99l2, Cdcp1, Cdh2, Cdkn2b,
Ceacam1, Celf5, Cend1, Cer1, Cftr, Chfr, Chn1, Chrdl1, Clec2l, Cnga4, Cnot7, Cntn3, Commd2, Coro6, Cox16, Cpm, Crem, Crip3, Cx3cr1, Cxcl12, Cyb5b, Cym, Dapp1, Dcaf1, Dcx,
Ddi2, Dio2, Dmc1, Dph6, Dpy19l3, Dusp12, Dusp7, Ebf3, Ecel1, Ehd3, Elfn1, Elovl6, Enc1, Extl3, Fam107a, Fam110c, Fam43a, Fech, Fig4, Flrt1, Fmod, Fndc7, Foxa1, Foxn3, Fzd4,
Gabbr1, Gabbr2, Gabpa, Gabrb3, Gfra2, Gimap8, Gipr, Gjb4, Glp1r, Glra2, Gls, Golga1, Golm2, Gpr174, Gria3, Grid1, Gstt3, Hacd3, Has2, Hoxb4, Hoxc8, Hpca, Hrh3, Htra4, Htt,
Iars1, Idua, Ifgga2l2, Ifit2, Igf2, Igsf11, Il1rn, Insyn2a, Ipmk, Irag1, Kank2, Kat6a, Kcnj1, Kcnj6, Kiaa0040, Klf6, Klf7, Klhl23, Klhl38, Klhl9, Kmt5b, L1cam, Lcp2, Lgals12, Lhx6,
Lix1l, Lmln, Lnx2, Loxl4, Lrat, Lrrc32, Lrrc61, Lrrn4cl, Lrtm2, Lsamp, Macroh2a2, Maf, Man1c1, Mapk10, Mapk8, Mdga1, Med14, Meis2, Mfsd6, Mlec, Mmp20, Mobp, Mrm2, Nab1, Ncam1,
Nck2, Nectin1, Nek8, Neu1, Ngfr, Nmnat1, Nphs1, Nr3c2, Nr4a2, Nudt12, Oacyl, Olfml2a, Opcml, Orai2, Osr1, Oxtr, P2ry6, Pacsin2, Pafah1b1, Palm2akap2, Papss2, Pcdhga1, Pcdhga10, Pcdhga11, Pcdhga12,
Pcdhga2, Pcdhga3, Pcdhga5, Pcdhga7, Pcdhga8, Pcdhga9, Pcdhgb7, Pcdhgb8, Pcdhgc3, Pdik1l, Pdzrn3, Perp, Pfn1, Pitpnb, Plcb4, Pnma2, Ppfia2, Ppm1l, Ppp1r12b, Ppp1r14bl, Ppp1r1c, Prkcg, Proser3, Ptprn2, Rab11fip1,
Rab22a, Rab6b, Rab7a, Rab9a, Rab9b, Rasal3, Rassf2, RGD1306474, Rhobtb1, Rims1, Rpusd2, Rragb, Rspo1, Rsu1, Runx1t1, Saa4, Sarnp, Sdr42e1, Sec14l4, Sema5a, Sesn2, Sfrp1, Shank2, Shroom3, Sim1,
Sirpa, Six3, Six6, Slc10a2, Slc17a5, Slc17a9, Slc22a12, Slc24a2, Slc39a14, Slc39a8, Slc44a1, Slc5a12, Slc60a1, Slc6a17, Slc7a8, Slc8a3, Slco2a1, Smarca2, Snap25, Sod3, Sowahc, Sox7, Spx, Srxn1, Ssbp4,
Stambp, Stau2, Stk10, Syde2, Synj2bp, Tacc1, Tacr1, Tgfa, Tgfbrap1, Tmem47, Tnr, Tor1aip2, Tph1, Trim10, Triobp, Trpt1, Tspan18, Tti1, Tubb4a, Ubfd1, Ubqln2, Ugcg, Upp2, Urb2, Vipr2,
Vom2r18, Vsnl1, Vsx2, Vwa7, Wars1, Wars2, Wdr46, Wipf3, Wnt9b, Zbtb14, Zbtb4, Zfp39, Zfp46, Zfp563, Zfp612, Zfp641, Zfp91, Zmiz1

Transcript models since retired from RefSeq, score 80 or more (3):
NM_001108156, NM_001037190, NM_001039341

microRNA: rno-miR-466d
